longitudinal glial cell
Drosophila melanogaster, Alliance of Genome Resources curated wild-type expression

Glial cell that is derived from a longitudinal glioblast (Ito et al., 1995). Two of these cells are produced by the first (symmetric) division of the LGB and they migrate medially (Klambt and Goodman, 1991). One of the two initial progeny differentiates into the lateral posterior longitudinal glial cell and the other divides to generate the other eight longitudinal glia (Klambt and Goodman, 1991; Peco et al., 2016). Longitudinal glia in the larva are neuropil glia (Beckervordersandforth et al., 2008).

Identifier: FBbt:00110878
Synonyms: LG
Parent terms: is a glial cell; is a ectodermal derivative
Child terms with annotated genes: embryonic longitudinal glial cell (29)

Genes expressed here (25):
- alrm (astrocytic leucine-rich repeat molecule): (embryonic stage 14, RNA in situ) PMID:18296030; (embryonic stage 11, RNA in situ) PMID:18296030; 5 more
- Dr (Drop): (embryonic stage 14, immunohistochemistry) PMID:18296030; (embryonic stage 15, immunohistochemistry) PMID:20223758; 16 more
- eEF1alpha1 (eukaryotic translation elongation factor 1 alpha 1): (embryonic stage 14, in situ reporter) PMID:18296030; (embryonic stage 15, in situ reporter) PMID:18296030; 1 more
- elav (embryonic lethal abnormal vision): (embryonic stage 11, immunohistochemistry) PMID:17994541; (embryonic stage 12, immunohistochemistry) PMID:17994541
- fabp (fatty acid binding protein): (embryonic stage 12, RNA in situ) PMID:18296030; (embryonic stage 14, RNA in situ) PMID:18296030; 5 more
- fog (folded gastrulation): (embryonic stage 17, RNA in situ) PMID:17560973; (embryonic stage 15, RNA in situ) PMID:17560973; 1 more
- fra (frazzled): (embryonic stage 11, RNA in situ) PMID:20223758
- ftz (fushi tarazu): (late extended germ band stage, in situ reporter) PMID:18296030; (embryonic stage 16, in situ reporter) PMID:18296030; 11 more
- Gabat (gamma-aminobutyric acid transaminase): (embryonic stage 13, RNA in situ) PMID:18296030; (embryonic stage 16, RNA in situ) PMID:18296030; 2 more
- gcm (glial cells missing): (embryonic stage 14, immunohistochemistry) PMID:19346490; (embryonic stage 11, immunohistochemistry) PMID:19346490; 4 more
- Gs2 (Glutamine synthetase 2): (embryonic stage 14, RNA in situ) PMID:24553932; (embryonic stage 16, RNA in situ) PMID:24553932; 2 more
- H15 (H15): (dorsal closure stage, in situ reporter) PMID:18296030; (embryonic stage 12, in situ reporter) PMID:18296030; 5 more
- kon (kon-tiki): (embryonic stage 11, RNA in situ) PMID:27551055; (embryonic stage 12, RNA in situ) PMID:27551055
- Manf (Mesencephalic astrocyte-derived neurotrophic factor): (embryonic stage 16, immunohistochemistry) PMID:19164766
- mirr (mirror): (embryonic stage 13, in situ reporter) PMID:18296030; (embryonic stage 16, in situ reporter) PMID:18296030; 2 more
- Nagk (N-acetylglucosamine kinase): (embryonic stage 12, RNA in situ) PMID:18296030; (embryonic stage 11, RNA in situ) PMID:18296030; 5 more
- naz (nazgul): (embryonic stage 15, immunohistochemistry) PMID:20223758; (embryonic stage 13, immunohistochemistry) PMID:20223758; 5 more
- Nep4 (Neprilysin 4): (embryonic stage 16, RNA in situ) PMID:18296030; (embryonic stage 15, RNA in situ) PMID:18296030
- NimC4 (Nimrod C4): (embryonic stage 16, RNA in situ) PMID:18296030; (embryonic stage 12, RNA in situ) PMID:18296030; 5 more
- nrv2 (nervana 2): (embryonic stage 16, in situ reporter) PMID:18296030
- rau (rau): (embryonic stage, RNA in situ) PMID:24194583; (embryonic stage 16, RNA in situ) PMID:18296030; 10 more
- salm (spalt major): (embryonic stage 14, in situ reporter) PMID:18296030; (embryonic stage 12, in situ reporter) PMID:18296030; 4 more
- sty (sprouty): (embryonic stage, in situ reporter) PMID:24194583
- uzip (unzipped): (embryonic stage 16, RNA in situ) PMID:21117153; (dorsal closure stage, immunohistochemistry) PMID:21117153; 10 more
- zfh2 (Zn finger homeodomain 2): (embryonic stage 15, immunohistochemistry) PMID:18296030; (embryonic stage 16, immunohistochemistry) PMID:18296030; 2 more

Further genes annotated to more specific terms (17):
pnt sws gcm2 axo LanA LanB1 Eaat1 N pros repo LanB2 hkb htl Ntan1 Con loco GLaz
